Therapeutic Target Database, clinical trial target

Drugs by highest clinical status
Phase 2: IONIS-C9Rx

Function: Component of the C9orf72-SMCR8 complex, a complex that has guanine nucleotide exchange factor (GEF) activity and regulates autophagy. In the complex, C9orf72 and SMCR8 probably constitute the catalytic subunits that promote the exchange of GDP to GTP, converting inactive GDP-bound RAB8A and RAB39B into their active GTP-bound form, thereby promoting autophagosome maturation. The C9orf72-SMCR8 complex also acts as a regulator of autophagy initiation by interacting with the ATG1/ULK1 kinase complex and modulating its protein kinase activity. Positively regulates initiation of autophagy by regulating the RAB1A-dependent trafficking of the ATG1/ULK1 kinase complex to the phagophore which leads to autophagosome formation. Acts as a regulator of mTORC1 signaling by promoting phosphorylation of mTORC1 substrates. Plays a role in endosomal trafficking. May be involved in regulating the maturation of phagosomes to lysosomes (By similarity). Regulates actin dynamics in motor neurons by inhibiting the GTP-binding activity of ARF6, leading to ARF6 inactivation. This reduces the activity of the LIMK1 and LIMK2 kinases which are responsible for phosphorylation and inactivation of cofilin, leading to cofilin activation. Positively regulates axon extension and axon growth cone size in spinal motor neurons. Plays a role within the hematopoietic system in restricting inflammation and the development of autoimmunity (By similarity).
Class: mRNA target
Gene: C9orf72
Target: C9orf72 messenger RNA (C9orf72 mRNA)
